piRNA binding
Mus musculus, Gene Ontology annotations

Binding to a piRNA, a Piwi-associated RNA, a 24- to 30-nucleotide RNA derived from repeat or complex DNA sequence elements and processed by a Dicer-independent mechanism.

Identifier: GO:0034584
Synonyms: Piwi-associated RNA binding
Parent terms: is a regulatory RNA binding
Aspect: molecular function
Evidence codes: IBA biological aspect of ancestor; IDA direct assay; IEA electronic annotation; ISO sequence orthology

Genes annotated directly (8):
- Hnrnpu (heterogeneous nuclear ribonucleoprotein U): enables, IEA; ISO
- Cnot7 (CCR4-NOT transcription complex, subunit 7): enables, IDA PMID:24787618
- Piwil4 (piwi-like RNA-mediated gene silencing 4): enables, IDA PMID:18922463; IBA; ISO
- Tex19.1 (testis expressed gene 19.1): enables, IDA PMID:28254886
- Mov10l1 (Mov10 like RISC complex RNA helicase 1): enables, IDA PMID:25762440
- Piwil2 (piwi-like RNA-mediated gene silencing 2): enables, IDA PMID:16751777; IDA PMID:17446352; IDA PMID:18381894; IDA PMID:18404146; 4 more
- Piwil1 (piwi-like RNA-mediated gene silencing 1): enables, IDA PMID:16751776; IDA PMID:16766680; IDA PMID:16938833; IDA PMID:23328397; 7 more
- Tex19.2 (testis expressed gene 19.2): enables, IDA PMID:28254886
